GO term: cardiac muscle cell myoblast differentiation
Species: Bos taurus
Database: Gene Ontology annotations
Description: The process in which a relatively unspecialized cell acquires specialized features of a cardiac myoblast. A cardiac myoblast is a precursor cell that has been committed to a cardiac muscle cell fate but retains the ability to divide and proliferate throughout life.
Identifier: GO:0060379
Synonyms: myocardial precursor cell differentiation
Parent terms: is a cardioblast differentiation; is a myoblast differentiation
Aspect: biological process
Evidence codes: IEA electronic annotation

Genes annotated directly: involved in, IEA (5):
NOTCH1 GREM1 TBX2 MYOCD SRF
